# Sce (Sex combs extra)

Organism: Drosophila melanogaster
Source: ChIP-Atlas target genes
Method: ChIP-seq peaks within 1 kb of the transcription start site, averaged over public experiments; at most 1,000 genes are listed

Genes ranked by mean peak score (1000):
ORY, Vsx2, Vsx1, unc-4, grn, Dfd, vg, caup, rib, lbe, cad, opa, oc, L, otp, wg, H15, Lim1, abd-A, eyg, btd, disco-r, ems, noc, Der-1,
bi, inv, vvl, mid, grh, Ptx1, hth, Sox21b, Dr, C15, cnc, Scr, bab2, mirr, nub, dac, trh, en, SoxN, Drgx, E5, elB, Doc3, ps, tin,
salm, disco, sr, Poxm, retn, ey, KP78b, KP78a, lab, Doc2, lbl, kn, ap, D, dachs, tey, ss, Doc1, jing, Optix, knrl, HisT, CG18766, Sf3a1, Irc, eya,
CG17698, CG8635, pb, B-H1, Su(z)2, mab-21, drm, sens-2, gsb, Psc, Dll, exex, slp1, CG1764, tup, dpp, IP3K2, prage, TfAP-2, klu, OdsH, so, ara, srp, svp,
Awh, erm, unpg, Rubicon, corto, CG33453, CG43711, ana, fkh, pnt, peb, croc, TER94, CAP, fd96Cb, odd, brwl, Pfrx, HGTX, twz, pdm3, eve, scramb1, aop, Sp1,
Gsc, CG43290, Tlk, Oatp74D, CG6333, esg, slp2, fru, Exn, CG11883, toy, salr, apt, Ald1, px, Orai, shn, spir, ttk, pnr, sty, CG7029, CG11362, CG6006, N,
CG8500, Abd-B, wake, RhoGAP18B, CG14434, Pdp1, Eip75B, CG10348, psq, CG43736, ssp3, MtnA, Hers, Dys, Edg84A, tou, gsb-n, mam, CG6154, CLIP-190, CG42788, cv-2, dve, twi, Mhcl,
brk, Svil, CG34376, Eglp4, Lmpt, bbg, Maf1, lola, CG34288, CG5953, Irk1, prd, bin, Antp, rdx, CG5292, ftz-f1, Fas3, Ndf, sick, fd102C, Eip78C, Socs36E, CG17681, robo2,
Eip63E, E(spl)m3-HLH, CG1628, PGRP-LA, CG42741, Ubi-p63E, repo, CG42747, Galphai, CG1142, rdgC, Ste12DOR, CG9743, CG8468, aos, His4:CG33909, His4:CG33905, His4:CG33903, His4:CG33901, His4:CG33889, His4:CG33887, His4:CG33885, His4:CG33883, His4:CG31611, Pdk1,
His3:CG33866, His3:CG33863, His3:CG33860, His3:CG33857, His3:CG33854, His3:CG33851, His3:CG33848, His3:CG33845, His3:CG33842, His3:CG33839, His3:CG33836, His3:CG33833, His3:CG33815, His3:CG33812, His3:CG33809, His3:CG33806, His3:CG33803, His3:CG31613, His3:CG33830, His3:CG33827, His3:CG33824, His3:CG33821, His3:CG33818, ro, T48,
scro, Octbeta2R, CG45263, chrb, larp, Eip74EF, His1:CG33813, His1:CG31617, mamo, Pde11, Dpit47, Adf1, cpo, CG13891, cindr, fz2, Hex-A, jim, CG4766, CG7720, CG31729, ths, Ir48c, mtd, Sarm,
Cph, Kr-h1, Tie, CG11353, Cbl, Top1, GstD1, CG9331, ClC-c, CG5235, dmGlut, CG3036, CG13631, ph-p, Akap200, CG32037, CG15629, shot, Cys, CG8066, CG12910, Reg-2, CG9932, zfh2, His2B:CG33868,
egr, CG31522, sgg, His2B:CG33904, His2B:CG33898, His2B:CG33896, His2B:CG33894, His2B:CG33892, His2B:CG33890, dco, bol, Smr, cbt, CG8155, Arf6, Itpr, tsh, Act5C, not, tun, Vha55, Snx3, CG42673, Tet, CG6959,
CG8306, kay, Rop, Ras64B, chas, Rala, CG15599, Men-b, CG6051, gem, CG46319, sesB, Lrch, Sox102F, hid, IP3K1, CG3097, chinmo, sv, zld, PGRP-LB, His2B:CG33910, His2B:CG33902, His2B:CG17949, nuf,
Pepck1, CG45087, CG42524, skd, bora, CG1677, bowl, r2d2, Herp, Np, scaf, CycY, Argk1, wit, Imp, ct, CG8249, CG2059, His2B:CG33908, His2B:CG33906, His2B:CG33900, His2B:CG33888, His2B:CG33886, His2B:CG33884, His2B:CG33880,
His2B:CG33878, His2B:CG33870, CG2865, Sox14, 18w, sdk, Notum, Hr3, Df31, CG4733, His2A:CG33808, TRAM, sm, pdm2, CG31279, bs, Ir48b, DCP2, CG15365, vn, Pdss2, Tango11, nemy, oaf, Slh,
Hmx, dmrt99B, CG13894, Hsp70Ba, CG7991, LpR2, Fmr1, Snoo, slbo, CheB93b, mRpS26, CG13698, Ack, rt, Spn27A, CG34310, CASK, Fntb, His2A:CG33865, His2A:CG33862, His2A:CG33850, His2A:CG33847, His2A:CG33844, His2A:CG33841, His2A:CG33838,
His2A:CG33835, His2A:CG33832, CG3358, CG11779, His2A:CG33829, His2A:CG33826, His2A:CG33823, His2A:CG33820, His2A:CG33817, His2A:CG33814, His2A:CG31618, gl, pes, CrebB, CG44325, His1:CG33864, His1:CG33849, His1:CG33846, His1:CG33843, His1:CG33840, His1:CG33837, tws, jigr1, par-1, bnl,
CG11050, CG46321, RhoGAP71E, His1:CG33801, COX7AL2, mfr, Tsp66E, LBR, PGRP-LF, CG12206, Gasp, CG7656, org-1, Wdr62, E2f1, Ziz, Ssdp, CG31637, pico, CG4496, shep, wor, Akt, Ste:CG33247, Ste:CG33237,
sfl, caps, Vps8, snu, rn, CG42329, heca, P58IPK, CG13937, mthl2, NK7.1, Rbp6, Gycalpha99B, TM9SF3, Csk, nanos, tai, CG4914, CG10026, emc, Tsp, RpS15Ab, Lsm10, ced-6, dnc,
CG4297, upd2, B4, pyd, inaE, CheB38c, kni, Atpalpha, sgll, CG2993, GstT4, SNF4Agamma, Hr38, l(3)73Ah, CG7582, CG32163, CrebA, fog, CG6231, CG4629, IntS6, Rtel1, HmgD, CG9896, Mondo,
Top2, Orp8, l(3)neo38, Dhc16F, Sh, CG2004, CG1785, pyr, pros, ush, CG11360, Ugt316A1, Sfxn2, Pits, stg, Cbs, mtgo, CycE, Mes2, mfas, CG30456, Mp, Pat1, atl, Mef2,
Indy, CG14478, CG18135, bip1, SK, Obp99b, CG45544, CG1640, Ste:CG33243, Ste:CG33239, kek1, CG31683, CG18858, Hnf4, CG7231, slf, Rtnl1, Ufd1, NaPi-III, Gdh, CG7737, Atf3, GLS, cno, pigs,
lz, c11.1, Rh5, tnc, eRF3, Syx1A, Hexo2, beta-Spec, IntS2, CG4822, Syn2, CG1695, mthl10, CG32195, Spn88Eb, Mau2, CG32767, betaTub60D, Actn, Fhos, CG1172, Sox15, CG31676, MYPT-75D, Vha68-2,
ich, Echs1, CG7218, siz, raw, kirre, Rab40, CG42258, milt, Ste:CG33238, daw, B-H2, rgn, CG17544, CG46398, jvl, Mnt, Fim, simj, CG9514, Wsck, His2B:CG33882, His2B:CG33876, His2B:CG33874, His2B:CG33872,
Nuak, CG4928, Ste:CG33236, GluClalpha, fray, CG42663, mAChR-A, ex, brat, RYBP, D2hgdh, Cbp20, alpha-Est1, Meics, CG10543, tj, Fmo-2, TP53INP, CG5290, Obp28a, CG4020, CG31687, gce, His4:CG33899, His4:CG33897,
His4:CG33895, His4:CG33893, His4:CG33891, CG12164, Nup205, CycT, Sirup, CG7326, Dora, Sema1a, Hr39, CG31626, Sesn, CG46429, Dlg5, CG4970, Cdc23, CG5510, Tpst, CG46311, wech, Nedd4, dally, CG43693, Hk,
CG7694, l(3)07882, Gpdh1, SF1, CG46306, CG13004, Sdb, Ca-alpha1T, tkv, mRpL23, cic, CG9004, Sobp, CG4829, mlt, kkv, capt, Tango14, vlc, Zasp52, Pka-C3, Pde8, CG32369, UbcE2H, RpS28a,
Mgat2, Axn, SCaMC, aus, PolA2, CG31064, wnd, ema, yin, CG2930, CG15080, Mpcp2, fus, Msr-110, CG43246, Polr2H, Nadk1a, Moe, CG11247, PAN3, CG6833, sif, l(2)k01209, CG33181, UGP,
cact, CG7227, CG5577, CG46310, CG13117, CG13954, twit, CG15249, EMC2B, emp, SP1173, CG13306, eff, DPCoAC, hoip, Pka-C1, CG30460, aru, stai, CG31928, ph-d, tal-AA, tal-3A, tal-2A, tal-1A,
Nna1, Eno, Caf1-105, CG31937, CG11777, rpr, CG46320, ham, Fas1, CG6966, slgA, Ppn, how, ASPP, Lk6, Tre1, Prps, NLaz, rho, galectin, InR, CG31523, sowah, yuri, EcR,
Bicra, L2HGDH, Ctns, IKKbeta, CG5013, Baldspot, Cad87A, CG31211, CG8180, Reph, lace, Adss, His4:CG33869, sdt, His4:CG33881, His4:CG33879, His4:CG33877, nrv2, CG5180, crol, bark, CG10431, RapGAP1, Toll-7, spz,
CheA29a, sano, Sar1, CG9171, SPoCk, Wnt6, Idgf6, Dif, MFS3, cher, vig, lectin-28C, Lac, CG10628, Dus3, Diap1, CG1812, Abl, Brr2, CG10516, Doa, thw, Mob2, CG4374, Shmt,
Ptpmeg2, CG8034, loco, Gyc76C, CG42637, run, Sin3A, SCAP, His4:CG33875, His4:CG33873, His4:CG33871, Tpr2, CG18418, Ntan1, CG30389, sgl, ptc, CAH1, ssp2, Nxf3, His2A:CG33859, His2A:CG33856, His2A:CG33853, CG42724, crc,
pum, Arl1, CG31145, CG5455, CG3829, Mnr, CG31223, dl, CG3726, Fem-1, CG34325, CG32572, ATP8B, CG12054, Galphaq, CDase, CG13101, shakB, CG5853, cv, PGAP1, lilli, TM4SF, CG3842, Dyrk2,
ATPsynC, l(2)gd1, Reps, unc-5, Cpsf160, Asx, Snap29, CG5554, CCHa2, bcd, brm, axo, Svip, Gs1, Fis1, ec, Mad, CG3408, Shrm, ETHR, Frq2, Cdc6, plum, Kdm2, GstE12,
Calr, CG44245, Gyg, imd, Dp1, CG6040, bun, CecC, tow, nord, tio, Trl, LpR1, Oda, Hph, THADA, CG10286, Tep4, SmD3, tud, cysu, CG6908, Vha44, Lrr47, Fatp1,
pain, mub, CG3764, sob, smash, RabGGTa, olf186-M, pnut, jumu, Ste:CG33245, Ste:CG33244, Pka-R1, CG12769, tapas, CG32280, Asciz, Traf4, heph, vkg, hppy, dsx, Ac76E, jp, alph, Ste:CG33246,
CG44037, rumi, Usp12-46, Pvf1, tara, ena, chn, Su(var)2-HP2, CG34253, Cat, RpL23A, CG31038, Scp2, vari, udd, Cul4, CG31183, Bsg, RpL7, Ripalpha, CG46385, Uba1, Hmgs, Fer2LCH, EDTP,
tmod, ITP, Npc2b, BTBD9, Atg8a, glec, CG4860, Gs2, ome, Mbs, toc, His1:CG33804, Ip6k, Syp, CG45491, CG45489, HmgZ, rhea, bin3, AGO1, pan, Rm62, Sec61beta, CG18545
